Relations of Homo sapiens DDT in curated interaction databases, through Pathway Commons

DDT interacts with CFTR (IntAct) [PMID 36012204]; DSTYK (IntAct/BioGRID) [PMID 17353931]; EIF1B (IntAct) [PMID 17353931]; FKBP1A (BioGRID) [PMID 35831314]; HECW2 (BioGRID) [PMID 24163370]; HLA-B (IntAct) [PMID 17353931]; HNRNPL (BioGRID) [PMID 28611215]; IKBKE (IntAct) [PMID 17353931]; MAD2L2 (IntAct) [PMID 29656893]; NUP35 (BioGRID) [PMID 32344865]; PMAIP1 (BioGRID) [PMID 32913203]; PRKN (BioGRID) [PMID 35987950]; TRIM67 (BioGRID) [PMID 36215168]; VHL (IntAct) [PMID 17353931]; ZDHHC5 (IntAct) [PMID 31402609].